CHKB (Homo sapiens): relations recorded in curated interaction databases

CHKB interacts with ADGRG2 (HPRD) [PMID 15174051]; ADRA1B (HPRD) [PMID 15174051]; AGA (HPRD) [PMID 15174051]; AHSG (HPRD) [PMID 15174051]; ALB (IntAct/BioGRID/HPRD) [PMID 15174051]; AMPD3 (HPRD) [PMID 15174051]; AP1M1 (HPRD) [PMID 15174051]; AP4E1 (HPRD) [PMID 15174051]; APOA1 (HPRD) [PMID 15174051]; APOA2 (HPRD) [PMID 15174051]; APOA4 (HPRD) [PMID 15174051]; APOC1 (HPRD) [PMID 15174051]; APOC2 (HPRD) [PMID 15174051]; APOC3 (HPRD) [PMID 15174051]; APOE (HPRD) [PMID 15174051]; ATM (HPRD) [PMID 15174051]; BBC3 (HPRD) [PMID 15174051]; CABLES1 (HPRD) [PMID 15174051]; CAMTA1 (HPRD) [PMID 15174051]; CDC45 (HPRD) [PMID 15174051]; CDCP1 (HPRD) [PMID 15174051]; CEP44 (HPRD) [PMID 15174051]; CFB (HPRD) [PMID 15174051]; CFD (HPRD) [PMID 15174051]; CFH (HPRD) [PMID 15174051].
CHKB interacts with CLCA2 (HPRD) [PMID 15174051]; CNOT1 (HPRD) [PMID 15174051]; CRB1 (HPRD) [PMID 15174051]; CROT (HPRD) [PMID 15174051]; CST3 (HPRD) [PMID 15174051]; CTSL (HPRD) [PMID 15174051]; DCD (HPRD) [PMID 15174051]; DERL1 (HPRD) [PMID 15174051]; DGKG (HPRD) [PMID 15174051]; DICER1 (HPRD) [PMID 15174051]; DMD (HPRD) [PMID 15174051]; F2 (HPRD) [PMID 15174051]; F7 (HPRD) [PMID 15174051]; FGA (HPRD) [PMID 15174051]; FN1 (HPRD) [PMID 15174051]; GABBR1 (HPRD) [PMID 15174051]; GARIN5B (HPRD) [PMID 15174051]; GCN1 (HPRD) [PMID 15174051]; GFAP (HPRD) [PMID 15174051]; GJC2 (HPRD) [PMID 15174051]; GRAP2 (HPRD) [PMID 15174051]; GSN (HPRD) [PMID 15174051]; HDLBP (BioGRID) [PMID 33961781]; HP (HPRD) [PMID 15174051]; HPX (HPRD) [PMID 15174051].
CHKB interacts with IGDCC4 (HPRD) [PMID 15174051]; IGHG1 (HPRD) [PMID 15174051]; IGKC (HPRD) [PMID 15174051]; ITGA2 (HPRD) [PMID 15174051]; ITGB5 (HPRD) [PMID 15174051]; ITIH1 (HPRD) [PMID 15174051]; JARID2 (HPRD) [PMID 15174051]; KCNMA1 (HPRD) [PMID 15174051]; KLK3 (HPRD) [PMID 15174051]; KRT1 (HPRD) [PMID 15174051]; KRT10 (HPRD) [PMID 15174051]; KRT13 (HPRD) [PMID 15174051]; KRT14 (HPRD) [PMID 15174051]; KRT16 (HPRD) [PMID 15174051]; KRT5 (HPRD) [PMID 15174051]; KRT6A (HPRD) [PMID 15174051]; KRT6B (HPRD) [PMID 15174051]; KRT9 (HPRD) [PMID 15174051]; LAT (HPRD) [PMID 15174051]; LDB3 (HPRD) [PMID 15174051]; MIA2 (HPRD) [PMID 15174051]; MYL4 (HPRD) [PMID 15174051]; NCOA3 (HPRD) [PMID 15174051]; NLRC4 (HPRD) [PMID 15174051]; NPHS1 (HPRD) [PMID 15174051].
CHKB interacts with OBSL1 (HPRD) [PMID 15174051]; OR2T6 (HPRD) [PMID 15174051]; OR3A2 (HPRD) [PMID 15174051]; OR8D2 (HPRD) [PMID 15174051]; PALB2 (HPRD) [PMID 15174051]; PCDH1 (HPRD) [PMID 15174051]; PCED1B (HPRD) [PMID 15174051]; PDE4B (HPRD) [PMID 15174051]; PDZRN4 (HPRD) [PMID 15174051]; PEG3 (HPRD) [PMID 15174051]; PF4V1 (HPRD) [PMID 15174051]; PLA2G4F (HPRD) [PMID 15174051]; PLAG1 (HPRD) [PMID 15174051]; POU6F2 (HPRD) [PMID 15174051]; PPBP (HPRD) [PMID 15174051]; PRG4 (HPRD) [PMID 15174051]; PRSS3 (HPRD) [PMID 15174051]; QTRT2 (HPRD) [PMID 15174051]; RANBP2 (HPRD) [PMID 15174051]; RANBP3 (HPRD) [PMID 15174051]; RESF1 (HPRD) [PMID 15174051]; RLF (HPRD) [PMID 15174051]; RYR2 (HPRD) [PMID 15174051]; SACS (HPRD) [PMID 15174051]; SCAF1 (HPRD) [PMID 15174051].
CHKB interacts with SCN5A (HPRD) [PMID 15174051]; SEC61B (HPRD) [PMID 15174051]; SEMA6C (HPRD) [PMID 15174051]; SERPING1 (HPRD) [PMID 15174051]; SETX (HPRD) [PMID 15174051]; SGO2 (HPRD) [PMID 15174051]; SH3BP5 (HPRD) [PMID 15174051]; SLA2 (HPRD) [PMID 15174051]; SLC1A5 (HPRD) [PMID 15174051]; SLC25A13 (HPRD) [PMID 15174051]; SLC9A8 (HPRD) [PMID 15174051]; SORBS3 (HPRD) [PMID 15174051]; SPAST (HPRD) [PMID 15174051]; SPATA31A7 (HPRD) [PMID 15174051]; ST13 (HPRD) [PMID 15174051]; THRAP3 (HPRD) [PMID 15174051]; TIAM1 (HPRD) [PMID 15174051]; TLN2 (HPRD) [PMID 15174051]; TMEM115 (HPRD) [PMID 15174051]; TRAPPC11 (HPRD) [PMID 15174051]; TRIM67 (BioGRID) [PMID 36215168]; TSC22D1 (HPRD) [PMID 15174051]; TTN (HPRD) [PMID 15174051]; TTPAL (HPRD) [PMID 15174051]; TTR (HPRD) [PMID 15174051].
CHKB interacts with ZNF232 (HPRD) [PMID 15174051]; ZNF292 (HPRD) [PMID 15174051].